Organism: Homo sapiens
Source: ChIP-Atlas target genes
Method: ChIP-seq peaks within 1 kb of the transcription start site, averaged over public experiments; at most 1,000 genes are listed

Genes ranked by mean peak score (1000):
RSPH14, ZNF497, TTC23L, C1orf159, DMWD, SDCBP2, SYT5, RFX1, CFAP54, FOXJ1, ZBBX, UBE2O, AANAT, P2RX6, EFHC1, STX16, NEK10, H4C11, PIN1, RSPH1, H4C12, RFC5, TMX4, MZF1, RTF2,
TRAPPC2L, GALNS, BBS1, DYNC2H1, WDR54, C2orf81, RFX2, POLR3E, CFAP263, PDE4A, STK11IP, USP54, SIK3, ACAP2, H2BC11, H2AC11, YWHAE, PPAN-P2RY11, PPAN, H2BC21, H2AC21, H2AC20, AP1S1, TOP3B, CHD8,
H4C15, H4C14, H3C15, H3C14, H3C2, IPO4, SEMA4B, H2AC19, H2AC18, CSTPP1, TMEM231, PKIG, C16orf46, DYRK1A, NUMA1, LRTOMT, DYNC2LI1, SNAPC5, ZC3H10, H1-2, PES1, NDUFS3, KBTBD4, RNF141, LRRC56,
EIF1, H4C3, H1-4, AHI1, CCDC13, SECISBP2, DNAAF11, CFAP144, WDR74, CDC14A, FAM53C, CDC25C, B9D1, LTA4H, KRABD2, CTSZ, TOR2A, CSNK1G2, PRMT5, EEF1A1, H2BC5, RUNDC1, PTGES3L-AARSD1, PTGES3L, KLHL18,
KIF9, TMEM9, RFC2, PCSK1N, MARCHF8, ADNP, YJU2B, FAM161A, WDR35, H2BC17, H2AC17, MAT2A, KNL1, IFT56, PSMG1, H4C5, FUS, MRPL53, PEX39, TEKT1, TP53BP1, EFCAB12, CCDC34, TIGD4, ARFIP1,
MTRNR2L8, NXF1, H4C8, TLCD1, EXOSC6, POMZP3, TRIB3, DDAH2, LUC7L2, IQCH, AAGAB, KLF6, H2BC12, H2AC12, ULK4, RAB11FIP2, SRSF7, H3C13, H2BC18, MOK, PRDX1, SLC44A1, ACOX3, UBC, USP30,
FBXO31, CHCHD3, GTF2H2C_2, PRKRIP1, EDC4, MRPL40, HIRA, H2BC4, H2AC6, DDX5, SMG7, CEP112, ADISSP, MSH4, CFAP418, TTLL1, DYNC2I1, CCDC57, CDH24, RFX3, AKAP8, GTF2IRD2B, FANK1, DNAH7, GTF2H2C,
FBXL13, ARMC10, MED23, GTF2H2, DAD1, DCAF10, NCOA7, FDX2, HSPA5, DPP9, JAM3, SSBP2, AZIN2, NQO1, GTF2A1, C18orf32, HSPA6, SCFD1, EPN1, NUF2, PEX3, DMAP1, ADAT2, NFE2L2, FLOT1,
ACTB, MORN2, DHX57, FMC1-LUC7L2, FMC1, NAP1L1, IFT70A, TRIT1, FAM131A, TRIP4, PPIA, HNRNPH1, CYSTM1, BRD2, NUP62, IL4I1, ATF5, MAN2C1, NRAS, E4F1, CCDC138, STX18, KMT2E, HSP90B1, TMEM242,
CTNNB1, ATF4, MUL1, SELENOH, KATNIP, GTF3C1, POLG, TSNAXIP1, RANBP10, H3C4, TCTN2, SNAP29, PI4KA, SIK1B, SIK1, FOSL1, H4C2, YWHAZ, MVK, NPHP1, RPGRIP1L, FTO, BSCL2, SACM1L, SRSF2,
MFSD11, IMPDH2, KPNA2, SPAG16, CFAP298-TCP10L, CFAP298, RPL12, LRSAM1, H3-3B, CD68, DDX19B, PTPN1, MRPL44, HMGN4, PRR29, EBNA1BP2, CFAP57, DVL2, ZNF839, HSP90AB1, SLC35A2, H4C4, SCAMP3, SYS1, MTHFD2,
SHF, DDX3X, LOC112694756, TASP1, COX18, MDP1, C12orf57, TRUB2, COQ4, MTRFR, UBXN6, NPM1, CITED2, GLUL, POLI, AFF1, H2BC8, UBXN11, TIA1, CARS1, H2AC8, NCOA5, EIF2D, HNRNPA2B1, ZSWIM1,
MOV10, FAM120B, ELMOD2, ZBTB4, POLR2A, TUBA1B, POLG2, CCDC85B, CFAP53, FSIP1, LRRC73, GTF2IRD2, CFAP58, BCAR3, AMD1, POFUT2, WFDC3, DNTTIP1, ZNF655, PRKAG1, SUMF2, NFYC, UGT2B10, TMEM14C, POLR2J3,
ZC3H6, ANKRD12, LYRM4, FARS2, SPICE1, PAK4, ZSCAN12, AARS1, LZTR1, GTF2E2, C5orf24, MYLIP, TOB1, CHD4, ENOSF1, NUP153, ATAT1, NAT10, ARL6IP1, RAB11A, NUP214, HMGN2, CCNDBP1, ASF1B, CUL7,
ZC3H13, TECPR2, CINP, VPS53, PACRGL, SERPINB9, PHOSPHO2, CFAP210, FBXO22, HSDL1, DNAAF1, H2BC7, H2AC7, RAB36, EIF4A2, FBXW9, LCOR, FAM110A, B3GALT4, ADARB1, THUMPD1, NDUFS7, ILF2, PMVK, ATF3,
CFAP69, SREK1, TMEM230, PABPN1, NUCB2, RNF225, RPUSD1, CHTF18, GPX1, CATSPERG, ETFRF1, DSC2, DNAI7, SYNRG, DDIT4, DYNC2I2, CFAP36, CALM2, RHPN1, NASP, RSRP1, C17orf75, TTC33, MOCS3, DPM1,
H2AX, APTX, TFRC, BBS5, SLC38A2, GOLPH3, RGL2, MTF2, CCDC146, ANGEL1, NRL, TUBE1, FAM229B, RPLP0, SIRT4, SF3A3, ITSN1, CRYZL1, SMKR1, RPS20, METTL26, DNAJB14, GTF2A2, H3C3, DNAJC10,
SPEF2, SPG21, OTUB1, GPN2, TBC1D19, PGD, ZER1, SETD5, SRSF6, CHLSN, DCT, IFT57, DNAJA1, BTG1, CALM1, RABGEF1, ZKSCAN2, VTA1, NMBR, ERICH6, KANSL3, DAGLA, RALB, TAF1D, BKGD,
HSD17B8, GSTA4, VWA7, SLC35B1, CBX3, ZNRF1, PRKAR1A, CYRIB, L3HYPDH, JKAMP, FAM227B, DTWD1, IQCC, TRIM36, EGR1, P4HA1, POM121C, SRCAP, LOC730183, NACAD, MARCHF7, TTI2, SRSF3, TMEM234, EIF3I,
E2F3, UTP4, MYG1, DERPC, CHTF8, HSPA1B, TMEM53, PREPL, INTS12, GSTCD, CAMKMT, ARMH1, UBE2D3, METTL9, MXD1, TUBA1C, DUSP18, PSMC3IP, GPSM3, PCBP2, CCDC30, IRF9, ID1, AMDHD2, WDR27,
OVCA2, C6orf120, ZNF24, ING1, MCAT, TMF1, MTF1, POLD3, CFAP43, DPY19L4, RBM4, RHBDD2, GEMIN8, EXOC2, POFUT4, ZNHIT2, PIP4K2B, SPACA9, H2AC4, AK8, CUL4B, CLTC, SLC1A5, SHQ1, COPS7B,
CEP41, HIGD2B, BBS4, SAR1B, ARL4A, FAM204A, DYNLL1, UFSP2, CTU1, ACIN1, NPAS4, MPC2, DCAF6, UBE4B, ARL15, SETD6, TXN2, CCNC, SACK1D, ABI2, POLR3D, PCNX4, TMSB10, IFT70B, H2BC15,
H2AC15, ZNF143, GBA1, PCK2, NSFL1C, METTL15, KIF18A, H2BC14, H2AC14, WDR73, MRPL21, IGHMBP2, BDP1, ARFGAP1, PPEF1, CSNK1D, CSRNP2, MNS1, IER3, ANXA4, TRIM37, PLEKHM3, RABIF, SCRIB, ID2,
AP3S2, LZTFL1, PTP4A1, RPSA, RPL5, RAD23A, ZNF396, MIER1, DNAI4, ZNF446, KRT18, KTI12, SARAF, SLC35E2A, TSEN15, SPDYC, FRA10AC1, CRKL, PSMF1, POLL, JPT1, DPCD, PPM1D, HSPBP1, RPL3,
NEK2, GCN1, MRPL48, SLC3A2, MAPRE3, CPPED1, AGTRAP, NEK11, ASTE1, LRGUK, DNAJC9, ODF2, DYNLRB1, SH3BGRL3, SNRPF, ALOXE3, TBC1D32, C19orf53, TTF1, ZNF34, TOB2, RBM43, ACYP2, RILP, GMNN,
KIF23, SLC25A14, SP3, EHD1, ACVR1, VEZF1, PANK1, MAFA, SLC39A10, SACK1E, ZNF76, BMI1, POLB, NRSN2, MEMO1, MARK3, DTD2, REEP6, PCSK4, EIF4A1, ING2, GADD45A, FAM86B1, FAM228B, SF3A1,
CCDC157, HEATR5A, CDK5RAP1, SWSAP1, NUCLEOLIN, CEP135, PRKCSH, ODAD3, DCP1A, CCNL1, RAD54L2, PPP2R1A, NME7, MRPL33, BLZF1, LATS1, BCLAF1, PA2G4, NDUFB2, MYCBP, H3C10, NUFIP2, CHURC1-FNTB, CHURC1, THG1L,
EEF1AKMT1, COG7, DYNLRB2, ADK, SLC24A1, INTS14, GEMIN7, MYC, H2BC12L, POLR2C, SGTA, THOC6, NABP1, MRPL39, HCFC1R1, DDX1, NME1-NME2, NME1, DNAAF3, YBX1, ZNF862, MAPK1, UNKL, RALGAPA1, TACO1,
TXNDC17, KIAA0753, CD320, TATDN3, NSL1, DYRK1B, SESN2, DYRK3, VARS2, IER5, MRPS28, ALKBH3, CYCS, SNAI1, NMNAT1, LZIC, LSR, CSNK1G1, RFXANK, BORCS8, MED15, MNMIP1, TOR3A, JMJD1C, BRF2,
PRRT2, TNPO1, MPHOSPH8, COMMD2, BTBD3, BRMS1L, THBS3, MTX1, ABCB6, ST3GAL3, DNAJC24, DCDC1, ZNF587, CNOT8, CCDC88A, ZNF219, PBLD, HNRNPH3, TRDMT1, AGO3, ZNF184, DECR2, IFRD1, POLRMT, SMN2,
SMN1, TMEM91, TMEM267, ENDOV, B9D2, HEXIM1, STXBP4, COX11, ZBTB45, KRT8, DSE, ACTR6, DRG2, PHTF1, NUDT15, MTRNR2L2, RPP21, NUBP1, THNSL1, DYNLT2B, CXorf38, STOML2, PNP, HNRNPA3, XXYLT1,
STMN1, IQSEC3, RIT1, HSPA9, GTF3C3, STRADA, ASNS, TMSB4X, DNAJC16, DDIT3, DNAJC25-GNG10, DNAJC25, RPL10, ITPR1, MIA2, BBS12, BMS1, GRAMD2A, RRM1, CFAP221, SPATA4, SPATA13, SLC9B1, NUP54, FZR1,
TNFRSF10B, TULP3, TMEM179B, DARS1, ATXN1L, SIRT5, H2BC13, H2AC13, ATR, SNRPB, MLF1, SEC22C, RPS15A, TJP3, TUSC2, TEFM, ZSCAN31, HEXIM2, EHMT1, GALK2, COPS2, LRP2BP, DHRS11, ANKRD37, LRCH3,
FTH1, MAD2L1BP, LOC389831, H4C16, CCAR2, PSMD14, MATR3, HERPUD1, PSMA6, HMCES, NOL7, GGA2, KDM4A, MAP3K14, POLDIP3, PPP1R15A, DCP1B, TSPOAP1, SLC60A2, RSPH3, KIF21A, EBAG9, PPP6R3, EIF5, CEP162,
SF3B6, LMBRD1, CDC37, AAR2, BAG2, USP3, SAXO2, EFL1, ZNF391, MBD4, IFT122, ZC3H3, JMJD8, RPL10A, C2orf42, EIF4A3, DERL3, RTL10, RTEL1, GNB1L, TADA2B, LASP1, CFAP184, XRN2, LDHA,
GTF2B, DNAJC1, FTL, ZNF607, MTFR2, FIS1, BTG3, AAK1, TMEM41A, SLC35A3, SGF29, ARL13B, TRA2B, TFIP11, GABARAP, DCAF11, B3GAT3, PYGO2, LOC101928120, IL10RB, AP1G1, RPS2, MRPS15, SRSF5, PCIF1,
CSKMT, C11orf98, TNFRSF19, H2BC26, H2AC25, TTC4, DCPS, CALR, PRKAR1B, GPN3, FAM216A, PAXBP1, C20orf96, CPNE1, RNF6, ZNF398, C19orf48P, ARMC9, BIRC6, PRAME, SLX9, COA6, TTPAL, RMI1, HNRNPK,
WDR4, UBE2S, MLEC, TSLIG3B, AARS2, SPATA24, PPIL2, EIF4EBP3, TBC1D5, JUNB, SLC50A1, INTS6, GPR137, CCDC97, MRPL16, HECTD1, FRG1, RPS3, CYTH2, POLE4, EPM2A, CFDP1, FN1, SH3BGR, PEX11G,
LCA5L, MPHOSPH10, MCEE, DHRS4L2, ENO1, RABL2A, H4C9, MLLT10, HNRNPF, E2F8, CALR3, C19orf44, NDUFAF1, EIF4G2, CHEK1, MPV17, HNRNPDL, DSTYK, COX20, ARL6, MYNN, LSM5, HNRNPAB, DUSP3, UBE2L3,
SHOC2, NANOS1, CCDC24, BBIP1, SKP1, RPL36, RRM2, HM13, PLEKHG4, THUMPD3, SRSF10, SLC7A5, H3-7, H2AZ1, ZCCHC4, NANS, FBXL14, FAM133B, DRC8, PRKN, PACRG, ANO10, ABHD5, FSCN1, RABGGTA

Factor: RBM22 (RNA binding motif protein 22)
